PC(15:0/18:2(9Z,12Z))
Homo sapiens, Harmonizome dataset HMDB Metabolites of Enzymes

Link: http://www.hmdb.ca/metabolites/HMDB07940
Set type: metabolite
Association: protein-metabolite associations by manual literature curation
Measurement: association by literature curation

Genes (77):
ABCB4 APOA5 ARFGAP1 ATP10A ATP10B ATP10D ATP11A ATP11B ATP11C ATP8A1 ATP8A2 ATP8B1 ATP8B2 ATP8B3 ATP8B4 ATP9A BDH1 CEPT1 CHKA CHPT1 CLC LCAT LPCAT1 LPCAT2 LPCAT3
LRAT LYPLA1 LYPLA2 MOGAT2 PCTP PCYT1A PCYT1B PEBP1 PEBP4 PEMT PITPNA PITPNB PITPNM1 PITPNM2 PITPNM3 PLA2G10 PLA2G12A PLA2G12B PLA2G15 PLA2G1B PLA2G2A PLA2G2C PLA2G2D PLA2G2E PLA2G2F
PLA2G3 PLA2G4A PLA2G4B PLA2G4C PLA2G4D PLA2G4E PLA2G4F PLA2G5 PLA2G6 PLB1 PLCD3 PLD1 PLD2 PLD3 PLD4 PLD6 PLSCR1 PLSCR2 PLSCR3 PLSCR4 PLSCR5 PLTP PNPLA6 PTDSS1 SCGB1A1
SGMS1 SGMS2
